Organism: Caenorhabditis elegans
Source: WormBase anatomy annotations
Further genes annotated only to more specific terms: 451

Genes expressed here: enriched, WBPaper00061651 (70):
bus-18 C02B8.3 C08G9.1 C18B2.4 C30F12.3 cab-1 DH11.5 egl-21 egl-3 F23A7.4 F32B5.7 F46A8.13 F46C5.2 F54E4.4 flp-2 flp-21 frpr-13 glb-19 H23L24.1 hen-1 hsp-16.21 ins-25 ins-29 K02F2.5 K10C9.1
lin-15A lmd-3 lntl-1 M01H9.3 nhr-105 nlg-1 nlp-14 nlp-15 nlp-41 nlp-50 nlp-55 nlp-61 nlp-99 npr-16 nssp-18 nssp-19 nssp-20 nssp-23 nssp-32 nssp-48 nssp-53 nssp-64 nssp-80 pdf-1 pdf-2
pgal-1 pghm-1 ppm-1.H R13H4.5 R13H7.2 rgs-2 sbt-1 ser-2 snt-4 T22F3.11 tba-9 tmem-189 ttx-3 Y37F4.1 Y41C4A.17 Y43F8B.2 Y43F8C.11 Y52B11A.4 ZC443.4 ZK380.6

Structure: AIY
Neuron class of two interneurons, is one of the main classes of integrating neuron for the receptors of the amphid sensilla.
Identifier: WBbt:0005413
Parent terms: is a interneuron
Child terms with annotated genes: AIYR (507); AIYL (506)
